P02727 Androgen estrogene progesterone biosynthesis
Mus musculus, miEAA, miRWalk Pathways mature

microRNAs (5):
- mmu-miR-149-5p
- mmu-miR-24-3p
- mmu-miR-340-5p
- mmu-miR-7b-5p
- mmu-miR-9-5p
